Set: mmu-miR-1195
Species: Mus musculus
Database: Enrichr library miRTarBase 2017
Set type: experimentally supported targets of a microRNA
Resource: http://mirtarbase.mbc.nctu.edu.tw/

Genes (333):
A4galt, Abi2, Acer1, Aco1, Afap1, Airim, Ajuba, Akap5, Akap8, Angptl7, Ap3s2, Apod, Aptx, Aqp7, Arhgap19, Arvcf, Atad2, Atf7, Bace1, Bach2, Bbs1, Birc5, Bloc1s3, Bpnt1, Brat1,
Bysl, C12ORF65, C15ORF62, C1ORF74, C2cd2l, C5ORF22, C6ORF47, C8ORF44-SGK3, Ca8, Ca9, Cass4, Cbfa2t2, Cbln3, Ccdc127, Ccdc157, Cd93, Cdc14b, Cdnf, Cdr2l, Cds2, Cep97, Cercam, Ciao2a, Cnih4, Commd7,
Commd8, Coq3, Cramp1, Creb1, Csnk1g1, Cst6, Ctps2, Ctsa, Cwc25, Cyb5d2, Cyld, Dars2, Ddhd2, Depdc5, Dhx37, Dll3, Dnase2a, Dph7, Dqx1, Dynll1, Dzank1, Dzip1l, Ebna1bp2, Edaradd, Efr3b,
Eif4g2, Elf1, Elovl7, Eno2, Epb42, Ercc4, Ercc6, Exosc4, Fadd, Fam161b, Fam227a, Fam241b, Fbxl17, Fbxo43, Fitm2, Fut4, Fzd7, Gaa, Gal3st3, Galntl6, Gask1b, Gata5, Gdf3, Gdpgp1, Gfpt1,
Gipc1, Git2, Gls, Glt8d1, Gng2, Gngt1, Gnl3l, Gpalpp1, Gpcpd1, Gpr157, Gpr68, Gtpbp3, H2az2, Helb, Hmgb2, Hnf1a, Hnrnpab, Hnrnpc, Iba57, Ift46, Ift56, Igfbpl1, Il17rd, Il1rl1, Intu,
Iqcg, Irgm1, Isg20l2, Itsn1, Kbtbd2, Kcnj10, Kcnk6, KIAA0408, KIAA1551, Kif15, Kif24, Sco1, Kl, Knop1, Krt222, Ldlrad2, Lix1, Lpp, Lrp4, Lrrc39, Lrrc58, Lrrn4cl, Luc7l2, Man2a2, Mbd4,
Mcc, Mcm5, Mdc1, Med18, Mga, Mllt11, Mmp25, Mrgprx2, Mroh1, Mrpl15, Mrpl17, Mrpl35, Mrpl40, Mzt1, N4bp2l2, Ncan, Nfat5, Nkiras1, Nmrk2, Noc3l, Nploc4, Nrcam, Ntf5, Nucks1, Nucleolin,
Nxnl1, Olr1, Ooep, Orc4, Osbpl8, Ostf1, P2rx7, P2ry4, Paqr5, Pcdhb6, Pctp, Pde4c, Pdxk, Pex13, Pfas, Pfkl, Pigm, Pigv, Pik3c2b, Pin1, Plekhh1, Plin3, Pnoc, Pnpla3, Poglut3,
Polr3gl, Ppfia3, Ppih, Ppm1k, Prdm9, Prpf4, Psmb11, Ptpn2, Rab11b, Rac2, Ranbp17, Ranbp3l, Rasal2, Rasl12, Rbak, Rbm11, Rbm34, Rbm41, Rbms2, Rchy1, Rdh13, Rfxank, Riok3, Rmi2, Rnd1,
Rpl31, Rps3, Rragd, Rrp1b, Rsad1, Saysd1, Scn2b, Sec22c, Sema3e, Sema4b, Senp5, Sgms2, Siral2, Slc12a8, Slc15a1, Slc25a27, Slc25a51, Slc27a1, Slc28a3, Slc2a4, Slc35d2, Slc35e1, SLC35E2B, Slc38a6, Slc39a1,
Slc3a2, Slc7a14, Slc8b1, Slc9d1, Smco1, Smpd4, Smtnl2, Soat1, Sod2, Sox7, Spg21, Spib, Srxn1, Stat1, Stk11ip, Ston2, Strbp, Stxbp5l, Supt7l, Syt15, Tapbp, Tars2, Tasor, Tbl1xr1, Tbx20,
Tcf25, Tcof1, Tfcp2, Thap2, Thoc6, Tigd3, Tiprl, Tle2, Tln2, Tmem69, Tmx4, Tnfaip6, TNFRSF10A, Tnfsf10, Tor1aip2, Tox4, Tpmt, Trim27, Trim36, Trmt10a, Trub1, Tspyl1, Ttc5, Ttyh1, Tubb4a,
Tyr, Ubac1, Ube2j2, Ube2n, Ube2v2, Uevld, Usp45, Utp23, Vamp3, Vav1, Vezt, Vsig10, Vwa7, Wdr25, Xpo1, Xpo7, Xrcc2, Zbtb8a, Zc3hav1l, Zdhhc3, Zfp322a, Zfp329, Zfp37, Zfp422, Zfp697,
Zfp830, Zmat3, ZNF3, ZNF317, ZNF446, ZNF558, ZNF780B, ZNF799
